# l-glutamate transport

Organism: Homo sapiens
Source: Harmonizome dataset GO Biological Process Annotations 2015
Set type: biological process

The directed movement of L-glutamate, the L enantiomer anion of 2-aminopentanedioic acid, into, out of or within a cell, or between cells, by means of some agent such as a transporter or pore. (Gene Ontology, GO_0015813)

Genes (19):
ARL6IP5 CLN8 HTT KCNJ10 PRAF2 PSEN1 SLC17A6 SLC17A7 SLC17A8 SLC1A1 SLC1A2 SLC1A3 SLC1A6 SLC1A7 SLC25A12 SLC25A13 SLC25A22 SLC38A7 SLC7A11

Link: http://amigo.geneontology.org/amigo/term/GO:0015813
